ALS2
Homo sapiens, miEAA, miRTarBase mature

microRNAs (3):
hsa-miR-34a-5p, hsa-miR-93-3p, hsa-miR-1229-3p
